Organism: Mus musculus
Source: MSigDB 2026.2.Mm, GO biological process

Members (10):
- Col8a1 (collagen, type VIII, alpha 1)
- Col8a2 (collagen, type VIII, alpha 2)
- Lamb1 (laminin B1)
- Lamb2 (laminin, beta 2)
- Lamb3 (laminin, beta 3)
- Megf9 (multiple EGF-like-domains 9)
- Ntn4 (netrin 4)
- Plod3 (procollagen-lysine, 2-oxoglutarate 5-dioxygenase 3)
- Pxdn (peroxidasin)
- Ramp2 (receptor (calcitonin) activity modifying protein 2)

Gene set: GOBP_BASEMENT_MEMBRANE_ASSEMBLY
basement membrane assembly
Exact source: GO:0070831
